# MP:0000039 abnormal otic capsule morphology

Organism: Mus musculus
Source: Enrichr library MGI Mammalian Phenotype 2017
Set type: genes associated with a phenotype

Genes (9):
- Igf1 (insulin-like growth factor 1)
- Hoxa1 (homeobox A1)
- Tnfrsf11b (tumor necrosis factor receptor superfamily, member 11b (osteoprotegerin))
- Phex (phosphate regulating endopeptidase homolog, X-linked)
- Dlx5 (distal-less homeobox 5)
- Dusp6 (dual specificity phosphatase 6)
- Tbx1 (T-box 1)
- Gli3 (GLI-Kruppel family member GLI3)
- Fgfr2 (fibroblast growth factor receptor 2)
